Fructose Transmembrane Transporter Activity (GO:0005353)
Homo sapiens, Enrichr library GO Molecular Function 2026

Set type: genes annotated to a Gene Ontology molecular function
Resource: http://www.geneontology.org/

Genes (9):
SLC2A11, SLC2A2, SLC2A3, SLC2A5, SLC2A6, SLC2A7, SLC2A8, SLC2A9, SLC5A10
